# Opitz-GBBB syndrome

Organism: Homo sapiens
Source: Enrichr library Jensen DISEASES
Set type: genes associated with a disease
Resource: http://diseases.jensenlab.org/

Genes (22):
ASL, BBOX1, C9J8U1, CRYZL1, FGF17, IGBP1, MED12, MID1, MID1IP1, MID2, PEX2, PRY, PRY2, PRYP3, PRYP4, PTPA, SATB2, SNAP29, SPECC1L, TRIM17, TRIM27, TRIM72
